GO term: G-rich strand telomeric DNA binding
Species: Schizosaccharomyces pombe
Database: Gene Ontology annotations
Description: Binding to G-rich, single-stranded, telomere-associated DNA.
Identifier: GO:0098505
Parent terms: is a single-stranded telomeric DNA binding
Aspect: molecular function
Evidence codes: IBA biological aspect of ancestor; IDA direct assay

Genes annotated directly (1):
- pot1 (shelterin complex subunit Pot1): enables, IDA PMID:11349150; IDA PMID:22978652; IBA
